# nandrolone decanoate

Organism: Homo sapiens
Source: DrugCentral

Targets (4):
- AR (androgen receptor): agonist; mechanism of action; nuclear hormone receptor
- SERPINA6 (serpin family A member 6): pKi 6.14; secreted
- SHBG (sex hormone binding globulin): pKd 6.3; secreted
- SLC22A1 (solute carrier family 22 member 1): pIC50 4.46; transporter
